GO term: medium-chain fatty acid metabolic process
Species: Danio rerio
Database: Gene Ontology annotations
Description: The chemical reactions and pathways involving a medium-chain fatty acid. A medium-chain fatty acid has an aliphatic tail containing 6 to 12 carbons.
Identifier: GO:0051791
Synonyms: medium chain fatty acid metabolic process; medium chain fatty acid metabolism; medium-chain fatty acid metabolism
Parent terms: is a fatty acid metabolic process
Child terms with annotated genes: medium-chain fatty acid biosynthetic process (3); medium-chain fatty acid catabolic process (3)
Aspect: biological process
Evidence codes: IEA electronic annotation

Genes annotated directly (1):
- acadm (acyl-CoA dehydrogenase medium chain): involved in, IEA

Further genes annotated to more specific terms (3):
- abhd2a (abhydrolase domain containing 2, acylglycerol lipase a)
- abhd2b (abhydrolase domain containing 2, acylglycerol lipase b)
- olah (oleoyl-ACP hydrolase)
